cbt (cabut)
Drosophila melanogaster, TransmiR v3, ChIP-seq

Level 1: binding at a predicted promoter (27):
dme-mir-982, dme-mir-4962, dme-mir-303, dme-mir-9371, dme-mir-4952, dme-mir-306, dme-mir-4944, dme-mir-92b, dme-mir-4953, dme-mir-9b, dme-mir-iab-4, dme-mir-10, dme-mir-4948, dme-mir-2283, dme-mir-4972, dme-mir-4945, dme-mir-4957, dme-mir-4982, dme-mir-184, dme-mir-79, dme-mir-92a, dme-mir-263a, dme-mir-4946, dme-mir-iab-8, dme-mir-9c,
dme-mir-10404, dme-mir-33
